Kinase: KDR (kinase insert domain receptor)
Organism: Homo sapiens
Source: KEA3, PhosD.All library
Content: substrates predicted by PhosD

Predicted substrates (15):
YES1, MET, PLXNA1, KDR, HSPG2, SRC, FLT1, FLT4, BMX, CSNK1D, FYN, ATR, PDGFRB, PTPRJ, CSF2RB
